Organism: Mus musculus
Source: miEAA, GO Annotations indirect mature

microRNAs (52):
mmu-miR-10a-5p, mmu-miR-10b-5p, mmu-miR-122-5p, mmu-miR-124-3p, mmu-miR-130b-3p, mmu-miR-136-5p, mmu-miR-140-3p, mmu-miR-140-5p, mmu-miR-141-3p, mmu-miR-146b-5p, mmu-miR-149-5p, mmu-miR-15a-5p, mmu-miR-181a-5p, mmu-miR-181b-5p, mmu-miR-18a-5p, mmu-miR-18b-5p, mmu-miR-200a-3p, mmu-miR-200b-3p, mmu-miR-200c-3p, mmu-miR-21a-5p, mmu-miR-223-3p, mmu-miR-23b-3p, mmu-miR-23b-5p, mmu-miR-24-3p, mmu-miR-26a-5p,
mmu-miR-27a-3p, mmu-miR-27b-3p, mmu-miR-29b-2-5p, mmu-miR-302a-3p, mmu-miR-3065-5p, mmu-miR-3072-3p, mmu-miR-3073a-5p, mmu-miR-324-3p, mmu-miR-329-3p, mmu-miR-331-3p, mmu-miR-335-3p, mmu-miR-339-5p, mmu-miR-340-5p, mmu-miR-362-3p, mmu-miR-429-3p, mmu-miR-451a, mmu-miR-466f-3p, mmu-miR-466q, mmu-miR-467f, mmu-miR-497b, mmu-miR-511-5p, mmu-miR-665-3p, mmu-miR-669c-3p, mmu-miR-706, mmu-miR-758-3p,
mmu-miR-7b-5p, mmu-miR-877-3p

microRNA set: regulation of transforming growth factor beta receptor signaling pathway (GO:0017015)
